# Decreased White Adipose Tissue Mass MP:0014146

Organism: Mus musculus
Source: Enrichr library MGI Mammalian Phenotype Level 4 2024
Set type: genes associated with a phenotype
Resource: http://www.informatics.jax.org/

Genes (10):
- Akt2 (Akt serine/threonine kinase 2)
- Arhgef11 (Rho guanine nucleotide exchange factor 11)
- Lpin1 (lipin 1)
- Plin1 (perilipin 1)
- Pparg (peroxisome proliferator activated receptor gamma)
- G0s2 (G0/G1 switch gene 2)
- Cidea (cell death-inducing DNA fragmentation factor, alpha subunit-like effector A)
- Apmap (adipocyte plasma membrane associated protein)
- Lclat1 (lysocardiolipin acyltransferase 1)
- Lmna (lamin A)
